Relations of Homo sapiens NF1 in MSigDB transcription factor motif sets, through Pathway Commons

NF1 controls expression of AAK1; ABCA9; ABCB6; ABHD17B; ABHD5; ABLIM2; ABRA; ACACA; ACO1; ACTG2; ACVR1; ADAM12; ADAMTSL1; ADARB2; ADCY1; ADCYAP1; ADD3; ADORA1; ADRB2; AFF4; AGAP2; AGER; AGPAT1; AGR2; AHSG.
NF1 controls expression of AKAP2; AKAP4; ALB; ALDH3B1; ALDOC; ALK; AMOTL1; AMOTL2; ANAPC10; ANGPT1; ANKFN1; ANKRD12; ANKRD28; ANKRD39; ANP32A; ANP32D; AP1AR; AP3S1; APLN; APOA2; APOC4; APTX; AQP11; AQP9; ARCN1.
NF1 controls expression of ARFIP1; ARHGAP6; ARHGEF12; ARHGEF6; ARIH1; ARL14EP; ARL4D; ARMC8; ARRB2; ARTN; ASCL2; ASIC1; ASPN; ATF4; ATG12; ATP11C; ATP2A3; ATP6V0C; ATP6V1A; ATP6V1E2; ATP8B3; AXIN2; B2M; B3GALT2; B3GAT3.
NF1 controls expression of BACH2; BAHD1; BBOX1; BCAR3; BCAS4; BCL11A; BCL6; BCL9; BCORP1; BDNF; BICD1; BIN3-IT1; BMF; BMP6; BNC1; BNC2; BPIFA2; BPTF; BRINP1; BRSK1; BTBD3; BTRC; BZW2; C10orf71; C1QTNF1.
NF1 controls expression of C1QTNF3; C1orf122; C2CD6; C2orf73; C3orf36; C4A; C4B; C6orf62; C9orf85; CACNA1D; CACNA2D1; CACNA2D3; CACNB1; CACNB2; CACNB3; CALCA; CALD1; CALM1; CALM2; CALM3; CAMKK1; CAMP; CAMTA2; CAVIN2; CBFA2T2.
NF1 controls expression of CBLIF; CBX4; CCAR2; CCDC116; CCDC140; CCDC78; CCL3; CCN1; CCN3; CCN5; CCNY; CD2BP2; CD4; CD55; CD63; CD82; CDC42EP3; CDH10; CDK2AP1; CDK6; CDKN2C; CERS1; CFAP53; CFAP68; CFI.
NF1 controls expression of CHAD; CHAT; CHD6; CHGA; CHMP1B; CHODL; CHRD; CIPC; CITED2; CITED4; CKAP4; CLC; CLCN2; CLCN5; CLDN10; CLEC3A; CLIC5; CLSTN3; CMYA5; CNN1; CNOT7; CNP; CNTNAP4; COL11A2; COL4A3.
NF1 controls expression of COL4A4; COLCA1; COLEC12; COPG2; CPEB4; CPNE1; CPNE6; CRCP; CRK; CROT; CRTC2; CRX; CRYAB; CS; CSDE1; CSRNP1; CTDNEP1; CTNNA3; CUEDC1; CXCL14; CXCL17; CYB5R3; CYLD; CYP11A1; CYP17A1.
NF1 controls expression of CYP1A2; CYP26B1; DACT1; DCHS2; DCLK1; DCSTAMP; DCT; DDIT3; DDIT4; DDIT4L; DDO; DDX17; DGKD; DHRS3; DIPK2A; DLG2; DLG3; DLX1; DLX3; DMBT1; DMD; DNAH11; DNAJB4; DNAL4; DSCAML1.
NF1 controls expression of DSG1; DST; DTNB; DUSP10; DUSP14; DUSP2; DUSP4; EBF2; ECI1; EDN1; EFCAB3; EFNB1; EGR2; EHF; EIF1AD; EIF2A; EIF4EBP3; EIF4ENIF1; EIF4G1; EIF4G2; ELF4; ELP5; EMCN; EMILIN1; EMP1.
NF1 controls expression of ENO3; ENPP1; ENPP2; EP300; EPHA3; EPHA5; EPHA7; EPHB2; ERBB2; ERF; ERG; ESAM; ESM1; ESR1; ESRP1; ESRRG; ETV3; ETV4; ETV5; EVA1C; EXOC6; EXOSC2; EXTL3; FABP3; FAM107B.
NF1 controls expression of FAM110D; FAM120C; FAM124A; FAM133A; FAM13B; FAM180A; FAM193A; FAM193B; FAM53B; FAM91A1; FAP; FBLIM1; FBLN2; FBRS; FBXL20; FER1L6-AS1; FERD3L; FEZF2; FGF11; FGF17; FGF21; FGF4; FHOD1; FLRT1; FLRT3.
NF1 controls expression of FLT4; FMNL1; FMOD; FOXA2; FOXI2; FOXN3; FOXP2; FRMD5; FRS2; FTSJ3; FUT7; FZD4; G3BP2; GAB2; GABBR2; GABRA6; GARIN1B; GBA2; GCM1; GCNT2; GDAP1L1; GDF1; GDPD2; GDPD5; GFAP.
NF1 controls expression of GHR; GIP; GJA1; GJA3; GJB6; GLS; GMPPB; GNAO1; GNAT2; GNGT2; GOT1; GPD1; GPLD1; GPR119; GPR158; GPR173; GPR183; GPR21; GPR22; GRID2; GRPEL2; GSC; GSE1; GSX1; GTF2I.
NF1 controls expression of H1-0; H1-10; H3-3B; H6PD; HAGHL; HBP1; HCN1; HECTD1; HECTD2; HEY1; HGF; HHIP; HIP1; HIPK1; HIRA; HLX; HMGA2; HMGN2; HNF1A; HNRNPF; HOXA10; HOXA2; HOXA3; HOXA6; HOXA9.
NF1 controls expression of HOXB1; HOXB5; HOXB6; HOXC4; HOXD3; HOXD8; HPGD; HPN; HPSE2; HR; HRC; HS3ST4; HSPB2; HSPB3; HTR2C; HTR3B; ID3; IDH2; IFNK; IFT43; IGFBP6; IGSF1; IGSF22; IGSF8; IKZF2.
NF1 controls expression of IL11RA; IL13RA1; IL16; IL19; IL1RAPL1; IL2RA; ILRUN; IMMP2L; INHBC; IQSEC1; IRAG1; IRF2BPL; IRS1; IRS2; IRS4; IRX5; IRX6; ISG15; ITGA7; ITGB8; ITIH2; IVNS1ABP; JADE1; JAZF1; JDP2.
NF1 controls expression of JPH1; JPH4; JUP; KANSL1L; KATNAL2; KCNB2; KCNE5; KCNH2; KCNK3; KCNQ4; KCNT2; KIF13A; KIF13B; KIF21A; KIF24; KIRREL2; KIT; KLF1; KLF12; KLF13; KLF7; KLHDC7A; KLHDC8B; KLHL2; KLHL32.
NF1 controls expression of KMT2E; KRT17; KRT4; KRT76; KRT83; KRTCAP2; KTN1; KY; LAMB2; LAMB3; LANCL1; LCN2; LEF1; LGALS9; LGALSL; LGR6; LIFR; LIN28A; LIN54; LINC00314; LINC00472; LINC00474; LINC01106; LINC01559; LINC03040.
NF1 controls expression of LMNA; LMO3; LMO4; LMOD3; LOX; LOXL1; LPCAT3; LRRC2; LRRC59; LRRC8A; LRRFIP2; LRRK1; LRRTM1; LRRTM3; LTBP2; LYPD1; MAB21L1; MAB21L2; MAGEL2; MAN2A1; MAP1A; MAP3K15; MAP3K20; MAP4K3; MAP4K5.
NF1 controls expression of MAPT; MARK2; MAT2A; MBNL1; MBNL2; MCAM; MCU; MDGA2; MECOM; MED13; MED27; MEF2A; MEF2C; MEIS2; MESP1; METTL26; MFF; MFN1; MFSD2A; MGAT4A; MGAT4C; MGST1; MIER3; MINDY2; MIP.
NF1 controls expression of MIR22HG; MIR600HG; MITF; MKS1; MNT; MOAP1; MORF4; MORN4; MOV10; MOXD1; MPL; MPP2; MRPL40; MRTFA; MSS51; MSTN; MTAP; MTCH2; MTRFR; MTSS1; MTX1; MUCL3; MUSK; MVP; MYBPC1.
NF1 controls expression of MYCL; MYH1; MYH13; MYH2; MYH3; MYH4; MYH8; MYL2; MYL3; MYLK; MYLK2; MYOT; NAA30; NAA50; NAA60; NACA; NALCN; NANOS1; NAP1L3; NAPB; NAV2; NAV3; NCALD; NCAM1; NCKAP5.
NF1 controls expression of NDRG2; NDST2; NDUFA13; NDUFS2; NECTIN1; NEDD4; NEMF; NEUROD2; NFATC2; NFATC3; NFIA; NFIB; NFIX; NFKBIA; NFYB; NHERF1; NKX2-2; NLGN3; NNAT; NOL4; NOSTRIN; NOX3; NPHP4; NR1H3; NR2F1.
NF1 controls expression of NRK; NRP2; NRXN2; NSD1; NTNG2; NTRK3; NUDCD1; NUDT10; NUDT8; NUMBL; NXF1; OGN; OLFM1; OLFML2A; OMD; OPHN1; OPN1LW; OR11L1; OR52J3; ORMDL3; OSBPL7; OSR1; OTP; OVOL2; P2RY10.
NF1 controls expression of P2RY4; PABPN1; PAFAH2; PAG1; PALM2; PALMD; PAPLN; PAQR6; PATL1; PAX2; PAX3; PBXIP1; PCBP4; PCDH7; PCDHGC3; PCGF1; PDHA1; PDRG1; PDZRN4; PELP1; PER2; PER3; PEX5L; PEX7; PGAP1.
NF1 controls expression of PGF; PHEX; PHOX2B; PHYHIP; PHYHIPL; PI15; PI16; PID1; PIGP; PIPOX; PITX1; PITX2; PLAAT1; PLCB1; PLEKHA6; PLP1; PLPP5; PLS3; PLXNA2; PLXNB1; PLXNC1; PMP2; PNKP; PNRC2; PODN.
NF1 controls expression of POLR2H; POSTN; POU2F1; POU4F1; PPARG; PPM1D; PPM1L; PPP1R2B; PPP1R9B; PPP2CA; PPP2R2C; PPP2R5B; PPP2R5E; PPP6R3; PPTC7; PRDM13; PRDM2; PRDM8; PRELP; PREPL; PRKACA; PRKAG1; PRKAG3; PRKAR2A; PROK2.
NF1 controls expression of PROP1; PROX1; PRPF39; PRR14L; PRR34; PRSS35; PRSS36; PSMA8; PSMC5; PSMF1; PTCH1; PTCHD1; PTGDS; PTH1R; PTHLH; PTK2; PTK7; PTMA; PTPN21; PUM2; QRSL1; R3HDML; RAB11FIP1; RAB27A; RAB30.
NF1 controls expression of RAB5C; RAB8B; RAI14; RALGPS2; RALY; RANBP1; RANBP9; RANGRF; RAPGEF4; RAPGEF5; RARA; RARB; RASGRP2; RBBP4; RBFOX1; RBFOX2; RBMS2; RBP2; RBP4; RBP5; RBSN; RC3H2; RCOR2; REG3G; REM2.
NF1 controls expression of RERE; RETNLB; RGN; RHBDL3; RHOJ; RHOQ; RIN2; RINT1; RIT1; RLF; RMND5A; RNF139; RNF144B; RNF183; RNF213; RNF25; RNF41; ROBO1; ROCK2; ROR1; RORA; RPE65; RPP21; RPS6KA5; RRAD.
NF1 controls expression of RRAS; RRBP1; RRP15; RTN4IP1; RUNX1; RUNX1T1; RUSC1-AS1; SALL1; SAMD12; SAMM50; SCAF11; SCLT1; SCOC; SCRT2; SCUBE2; SDCCAG8; SEMA3C; SEMA4C; SEMA6A; SEPTIN14; SERP1; SERPINB13; SERPINB5; SESN2; SESN3.
NF1 controls expression of SETD7; SEZ6; SEZ6L2; SFRP2; SH3BGRL3; SHOX2; SIK1; SIX2; SIX5; SKAP1; SKIDA1; SLC10A6; SLC15A2; SLC22A17; SLC24A4; SLC25A35; SLC26A7; SLC26A9; SLC2A12; SLC2A4; SLC35B1; SLC35G2; SLC38A3; SLC38A4; SLC4A10.
NF1 controls expression of SLC5A3; SLC6A11; SLC9A5; SLC9A9; SLCO1C1; SLCO2A1; SLIT3; SLITRK6; SMAD6; SMARCA1; SMARCA2; SMOX; SMTNL2; SNX10; SNX15; SOAT1; SOBP; SORBS2; SOX14; SOX2; SOX4; SP1; SP6; SP7; SPAG9.
NF1 controls expression of SPIN1; SPINK5; SPMIP5; SPMIP6; SPOP; SPRY1; SPRY4; SRF; SRGAP2; SRPX2; SSBP2; ST6GALNAC5; ST8SIA2; STAC; STAG1; STAT3; STAT5B; STC1; STIM1; STK33; STK36; STMN4; STON1-GTF2A1L; STON2; STRIP1.
NF1 controls expression of STX18; SUDS3; SULT2A1; SUPT16H; SUPT3H; SYNCRIP; SYNGR1; SYT4; SYT8; SYTL2; TANK; TAOK3; TARBP2; TARS3; TBRG1; TCAIM; TCF4; TEK; TENT5A; TFAP2A; TGFB3; TGIF2; TGM4; TGM5; THAP11.
NF1 controls expression of THBS3; THRSP; TIGD4; TIMM8A; TIMP3; TLK2; TLR8; TLX3; TMEM109; TMEM126B; TMEM192; TMEM229B; TMEM35A; TMEM71; TMEM86B; TMSB10; TNNI1; TNPO3; TNXB; TOM1L2; TOMM22; TP53TG1; TP63; TPI1; TPM3.
NF1 controls expression of TRERF1; TREX2; TRIM46; TRIM8; TRMT2A; TRPS1; TSLP; TSPAN6; TSPAN7; TSSK6; TTC39B; TUFT1; TUG1; TUSC2; TXLNGY; TYR; UBE2D3; UBE2H; UBE2R2; UBL4A; UBP1; UBXN1; UGGT1; UGT1A1; VAMP2.
NF1 controls expression of VCAM1; VCPKMT; VEGFD; VNN2; VPS13B; VPS37A; VSNL1; VWA1; WARS1; WBP1L; WDR31; WDR47; WDR81; WDTC1; WNK1; WNT10A; WNT16; XDH; XKRX; XPR1; YARS1; YBX1; YBX2; ZBTB5; ZBTB8OS.
NF1 controls expression of ZCCHC3; ZDHHC1; ZEB2; ZIC2; ZIC5; ZMYM2; ZMYND8; ZNF148; ZNF267; ZNF384; ZNF423; ZNF436; ZNF462; ZNF593; ZNF654; ZNF687; ZNF710; ZNF711; ZNF768; ZNFX1; ZSWIM8.
NF1 has its expression controlled by ATF2; ATF3; ATF4; CEBPG; CREB1; E4F1; ELK1; ETS1; FOXF2; FOXN1; FOXO1; FOXO4; GABPA; GABPB1; GABPB2; JUN; MAZ; MECOM; NRF1; OR5I1; SREBF1; ZEB1.